MINPP1 (Homo sapiens): relations recorded in curated interaction databases

MINPP1 interacts with ACTA1 (HPRD) [PMID 11536049]; C1orf87 (IntAct/BioGRID) [PMID 28514442, 33961781]; CALR3 (BioGRID) [PMID 34079125]; CD274 (BioGRID) [PMID 26186194, 33961781]; CD70 (BioGRID) [PMID 33961781]; CLEC12B (BioGRID) [PMID 33961781]; CTSB (BioGRID) [PMID 34709727]; CTSS (BioGRID) [PMID 34709727]; CYP1A1 (BioGRID) [PMID 26186194]; DPP4 (BioGRID) [PMID 34709727]; EFNA4 (BioGRID) [PMID 33961781]; EFNA5 (BioGRID) [PMID 33961781]; FBXO2 (BioGRID) [PMID 33961781]; FBXO6 (BioGRID) [PMID 26186194, 33961781]; FOXRED1 (IntAct/BioGRID) [PMID 28514442, 33961781]; GDAP1 (IntAct/BioGRID) [PMID 28514442, 33961781]; GIMAP1 (IntAct/BioGRID) [PMID 28514442, 33961781]; GRHPR (BioGRID) [PMID 31536960]; GSTP1 (BioGRID) [PMID 31536960]; HNRNPLL (IntAct/BioGRID) [PMID 28514442, 33961781]; IL27RA (BioGRID) [PMID 33961781]; LRRC59 (BioGRID) [PMID 34079125]; LYPD6 (IntAct/BioGRID) [PMID 26186194, 28514442, 33961781]; MGAT2 (BioGRID) [PMID 33961781]; MRS2 (IntAct/BioGRID) [PMID 28514442, 33961781].
MINPP1 interacts with NAT14 (BioGRID) [PMID 33961781]; OGT (BioGRID) [PMID 32994395]; PDGFRA (BioGRID) [PMID 33961781]; PDIA4 (BioGRID) [PMID 34079125]; PMPCA (BioGRID) [PMID 31536960]; PMPCB (BioGRID) [PMID 31536960]; PPP1CB (IntAct/BioGRID) [PMID 28330616]; PPP5C (BioGRID) [PMID 26344197]; PRG2 (BioGRID) [PMID 33961781]; PRKN (BioGRID) [PMID 35256949]; SCGB2A1 (BioGRID) [PMID 33961781]; SEC61B (BioGRID) [PMID 34079125]; SOX4 (BioGRID) [PMID 25969425]; SPINK4 (IntAct/BioGRID) [PMID 28514442, 33961781]; SRF (HPRD) [PMID 18497331]; SYNE3 (BioGRID) [PMID 34079125]; TCTN1 (IntAct/BioGRID) [PMID 26638075]; TGOLN2 (BioGRID) [PMID 35696571]; TMCO6 (BioGRID) [PMID 26186194]; TPI1 (BioGRID) [PMID 31536960]; TPRKB (BioGRID) [PMID 35831314]; TRIM67 (BioGRID) [PMID 36215168]; TSFM (BioGRID) [PMID 31536960]; UBE2V1 (BioGRID) [PMID 33961781]; UBE2V2 (BioGRID) [PMID 33961781].
MINPP1 interacts with UBQLN2 (IntAct/BioGRID) [PMID 32296183]; VAPA (BioGRID) [PMID 34079125]; VWA1 (IntAct/BioGRID) [PMID 28514442, 33961781]; ZRANB1 (BioGRID) [PMID 35944360].